Organism: Homo sapiens
Source: Enrichr library PFOCR Pathways 2023
Set type: genes read from a pathway figure of a published paper
Resource: https://pfocr.wikipathways.org/

Genes (9):
- TYK2 (tyrosine kinase 2)
- IRF3 (interferon regulatory factor 3)
- TLR3 (toll like receptor 3)
- MYD88 (MYD88 innate immune signal transduction adaptor)
- TLR7 (toll like receptor 7)
- TLR4 (toll like receptor 4)
- IRF7 (interferon regulatory factor 7)
- JAK1 (Janus kinase 1)
- MAVS (mitochondrial antiviral signaling protein)

Gene set: PMC5010756 F4
Study: PMC5010756
